Organism: Saccharomyces cerevisiae S288C
Source: Saccharomyces Genome Database phenotype annotations

Genes whose perturbation gives this phenotype (2):
- SYM1 (ethanol metabolism protein): null, classical genetics, nonfermentable carbon source | elevated temperature (37°C) PMID:20042463
- TOG1 (Tog1p): null, classical genetics, nonfermentable carbon source PMID:24998441

Phenotype: respiratory growth: decreased (acetic acid)
Parent terms: is a respiratory growth: decreased
